Organism: Sus scrofa
Source: Gene Ontology annotations
Aspect: biological process
Evidence codes: IEA electronic annotation

Genes annotated directly (2):
- TRAF2 (TNF receptor associated factor 2): involved in, IEA
- PIH1D1 (PIH1 domain containing 1): involved in, IEA

GO term: TORC1 complex assembly
The aggregation, arrangement and bonding together of a set of components to form a TORC1 complex.
Identifier: GO:1905669
Synonyms: nutrient sensitive complex assembly; nutrient sensitive complex formation; rapamycin and nutrient-sensitive TOR complex assembly; rapamycin and nutrient-sensitive TOR complex formation; TOR complex 1 assembly; TOR complex 1 formation
Parent terms: is a protein-containing complex assembly
